ClinVar Gene-Phenotype Associations
Organism: Homo sapiens
Source: Harmonizome
SNP-phenotype associations curated by ClinVar users from various sources

Familial hypertrophic cardiomyopathy 15: VCL
Mental retardation, X-linked, syndromic 10: HSD17B10
Ataxia-telangiectasia-like disorder 2: PCNA
Benign familial neonatal seizures 1: KCNQ2
SHORT syndrome: PIK3R1
Ectodermal dysplasia skin fragility syndrome: PKP1
Aortic aneurysm, familial thoracic 4: MYH11
congenital neutropenia: TCIRG1
  A form of neutropenia with congenital onset. (Human Phenotype Ontology, HP_0005549)
Rothmund-Thomson syndrome: RECQL4
  OMIM mapping confirmed by DO. [SN]. (Human Disease Ontology, DOID_2732)
Adrenal insufficiency, congenital, with 46,XY sex reversal, partial or complete: CYP11A1
  OMIM mapping confirmed by DO. [SN]. (Human Disease Ontology, DOID_0050546)
Split-hand/foot malformation 4: TP63
Mental retardation, autosomal recessive 34: CRADD
Bartter syndrome antenatal type 1: SLC12A1
Combined oxidative phosphorylation deficiency 21: TARS2
Epidermolysis bullosa dystrophica inversa, autosomal recessive: COL7A1
Hereditary Paraganglioma-Pheochromocytoma Syndromes: SDHD
Short rib-polydactyly syndrome, Majewski type: NEK1
Arterial calcification of infancy: ENPP1
  A vascular disease that is characterized by generalized calcification of the arterial internal elastic lamina, leading to rupture of the lamina and occlusive changes in the tunica intima with stenosis and decreased elasticity of the vessel wall. (Human Disease Ontology, DOID_0050644)
Partial hypoxanthine-guanine phosphoribosyltransferase deficiency: HPRT1
Tremor, hereditary essential, 4: FUS
Leber congenital amaurosis 17: GDF6
Glycogen storage disease IIIa: AGL
Sepiapterin reductase deficiency: SPR
  Dopa responsive dystonia (DRD; see this term) due to sepiapterin reductase deficiency (SRD) is a very rare neurometabolic disorder characterized by dystonia with diurnal fluctuations, axial hypotonia, oculogyric crises, and delays in motor and cognitive development. (Orphanet Rare Disease Ontology, Orphanet_70594)
Rhegmatogenous retinal detachment, autosomal dominant: COL2A1
Lethal congenital contracture syndrome 4: MYBPC1
Hyperphosphatasia with mental retardation syndrome 1: PIGV
Cd8 deficiency, familial: CD8A, ZAP70
Juvenile polyposis syndrome: BMPR1A, SMAD4
  An autosomal dominant disease that is characterized by predisposition to hamartomatous benign polyps in the gastrointestinal tract, specifically in the stomach, small intestine, colon, and rectum. (Human Disease Ontology, DOID_0050787)
Amyotrophic lateral sclerosis 15, with or without frontotemporal dementia: UBQLN2
  A type of ALS caused_by mutation located_in UBQLN 2 gene located_in X chromosome. (Human Disease Ontology, DOID_0060206)
Glutathione synthetase deficiency of erythrocytes, hemolytic anemia due to: GSS
